dolichyl pyrophosphate Glc2Man9GlcNAc2 alpha-1,2-glucosyltransferase activity
Macaca mulatta, Gene Ontology annotations

Catalysis of the addition of the third glucose residue to the lipid-linked oligosaccharide precursor for N-linked glycosylation; the transfer of glucose from dolichyl phosphate glucose (Dol-P-Glc) on to the lipid-linked oligosaccharide Glc(2)Man(9)GlcNAc(2)-PP-Dol.

Identifier: GO:0106073
Parent terms: is a dolichyl-phosphate-glucose-glycolipid alpha-glucosyltransferase activity
Aspect: molecular function
Evidence codes: IBA biological aspect of ancestor; IEA electronic annotation

Genes annotated directly (1):
- ALG10 (ALG10 alpha-1,2-glucosyltransferase): enables, IBA; IEA
